# MRPL24

Organism: Homo sapiens
Source: Harmonizome dataset Pathway Commons Protein-Protein Interactions
Set type: interacting protein
Association: protein-protein associations from low-throughput or high-throughput protein-protein interaction data
Measurement: association by data aggregation

mitochondrial ribosomal protein L24. Mammalian mitochondrial ribosomal proteins are encoded by nuclear genes and help in protein synthesis within the mitochondrion. Mitochondrial ribosomes (mitoribosomes) consist of a small 28S subunit and a large 39S subunit. They have an estimated 75% protein to rRNA composition compared to prokaryotic ribosomes, where this ratio is reversed. Another difference between mammalian mitoribosomes and prokaryotic ribosomes is that the latter contain a 5S rRNA. Among different species, the proteins comprising the mitoribosome differ greatly in sequence, and sometimes in biochemical properties, which prevents easy recognition by sequence homology. This gene encodes a 39S subunit protein which is more than twice the size of its E.coli counterpart (EcoL24). Sequence analysis identified two transcript variants that encode the same protein. [provided by RefSeq, Jul 2008] (NCBI Entrez Gene Database, 79590)

Genes (274):
MRPL16, UQCRC2, TRA2B, RARS2, SLC25A12, MRPL15, SLC25A18, MRPL2, MRPL10, ATP5F1C, IGF2BP2, RPUSD3, YARS2, ABCB7, ILF3, MRPL51, RALY, YME1L1, PHB2, MOV10, ATP5PB, IGF2BP3, FLAD1, NGRN, IGF2BP1,
AGK, ME2, ETFA, NPM1, ALDH1B1, MRPS2, TEFM, DAP3, ATAD3A, PMPCB, TFAM, AIFM1, YBX3, RSL1D1, NDUFA13, MATR3, ATP5PD, MRPL9, DDX21, MRPS34, MRPL55, SLC25A4, HNRNPDL, MRPS25, UQCRFS1,
NDUFS1, MRPL20, SLC25A6, NDUFS8, MRPS18A, PARS2, MRPL13, COQ8A, MCAT, TP53, SHMT2, MRPS30, LARP1, SLC25A11, ERLIN2, ACOT9, MRPS35, ERLEC1, PRDX5, ATP5F1B, SDHA, RPUSD4, AASS, DHX9, UQCRC1,
OAT, AURKA, UBC, MTIF2, TOP1, NIPSNAP1, CLPX, PCCB, DLD, GRPEL1, DBT, RPS15, GRSF1, MRPL41, DKC1, MRPL49, NDUFS2, SFXN1, SUCLG1, MTPAP, PTCD1, TUFM, MRPS31, ECH1, MRPL54,
SLC25A13, MRPS18B, AP2M1, PABPC1, ATP5MG, HADHA, APP, MRPS6, MRPL4, DDX28, NOP58, ECI1, SUCLG2, MRPL14, MRPS15, MTG1, KARS1, CPT2, LETM1, HSPA1B, POLDIP2, LONP1, DNAJA3, MRPL39, MRPL40,
HNRNPA0, ZFR, METTL17, HSPD1, MRPL43, MRPS28, GLDC, SSBP1, HNF4A, MRPL28, NOP56, MICOS13, MRPS16, GTPBP10, NSUN4, FASTKD1, MRPL19, GADD45GIP1, AARS2, VARS2, COX4I1, ALDH2, FAM120A, MRPL12, MRPS17,
MRPL37, MRPL3, ABCC2, MRPL50, MRM3, MRPL17, TMLHE, TWNK, SLC25A5, TIMM21, HNRNPA1, GLUD1, MRPS5, YBX1, DHX30, MRPL45, MRPL48, MMUT, RBFA, CIAO1, MRPL46, POP1, TSR1, PDK3, NOP2,
TRUB2, C1QBP, FARS2, PUSL1, PTCD3, NRF1, AFG3L2, MRPS10, RRP12, ALDH1L2, MRPL18, CHCHD1, STOML2, ISCA1, MRPL47, TMEM177, MRPL1, MRPL21, RCC1L, NME4, NDUFA9, SLC25A10, MRM1, HNRNPUL2, MRPS23,
NDUFV1, TFB1M, THNSL1, ATAD3B, MALSU1, MRPL11, VDAC3, ATP5F1A, MTRES1, MRPS14, ACAD9, TARS2, MRPS7, SYNCRIP, MRPS9, HSD17B10, MRPL44, MRPS21, SUCLA2, PUS1, SLIRP, TRMT10C, MRPS22, IMMT, MRPL27,
HNRNPH2, HSPA9, SLC25A1, POLRMT, PGAM5, MRPL58, MRPS24, ACADVL, SARS2, ILF2, NDUFS3, ERAL1, HARS2, PYCR2, LRPPRC, MRRF, SSB, SUPV3L1, MRPS26, HNRNPAB, ZNF326, SLC25A3, OXA1L, HNRNPR, PRDX4,
PNPT1, RBMX, MMAB, VDAC1, FASTKD2, HK1, DDX5, MRPS11, PHB1, HNRNPF, NDUFAF3, MRPL22, PRORP, MCCC2, ALDH18A1, CUL3, PMPCA, MRPS27, MRPL32, FBL, LARP7, NOA1, HDHD5, MCU

Link: http://www.ncbi.nlm.nih.gov/gene/79590
